# Cardiac Progenitor Differentiation(Homo sapiens)

Organism: Homo sapiens
Source: Harmonizome dataset WikiPathways Pathways 2014
Set type: pathway

Genes (53):
ACTC1, ANPEP, BMP1, BMP4, CXCR4, DKK1, FGF2, FOXA2, GATA4, GSK3B, IGF1, IGF2, INHBA, INS, IRX4, ISL1, KDR, KIT, LIN28A, LIN28B, MAPK14, MEF2C, MESP1, MESP2, MIXL1,
MYH6, MYL2, MYLK3, NANOG, NCAM1, NKX2-5, NODAL, NOG, NOTCH1, NRG1, PAX6, PDGFRA, POU5F1, ROR2, SCN5A, SIRPA, SOX1, SOX17, SOX2, TBX20, TBX5, TBXT, TGFB1, THY1, TNNI3,
TNNT2, WNT3A, ZFP42

Link: http://www.wikipathways.org/instance/WP2406_r73324
